depressive disorder
Xenopus laevis, Alliance of Genome Resources disease annotations

A mood disorder characterized by persistent sadness, emptiness, or irritability and decreased ability to function.

Identifier: DOID:1596
Synonyms: depression; depressive disorders; depressive neuroses; depressive neurosis; depressive syndrome; depressivity
Parent terms: is a mood disorder
Child terms with annotated genes: major depressive disorder (74)
Evidence codes: IEA electronic annotation

Associated genes (79):
- gabrb1.L (gamma-aminobutyric acid (GABA) A receptor, beta 1 L homeolog): implicated via orthology, IEA based on GABRB1 (Hsa)
- crp.4.L (C-reactive protein, pentraxin-related, gene 4 L homeolog): marker via orthology, IEA based on CRP (Hsa)
- stk33.S (serine/threonine kinase 33 S homeolog): implicated via orthology, IEA based on STK33 (Hsa)
- cat.3.L (catalase, gene 3 L homeolog): marker via orthology, IEA based on CAT (Hsa)
- igf1.L (insulin like growth factor 1 L homeolog): marker via orthology, IEA based on IGF1 (Hsa)
- il1b.S (interleukin 1 beta S homeolog): marker via orthology, IEA based on IL1B (Hsa)
- il6.L (interleukin 6 L homeolog): marker via orthology, IEA based on IL6 (Hsa)
- chrnb3.L (cholinergic receptor, nicotinic beta 3 L homeolog): implicated via orthology, IEA based on CHRNB3 (Hsa)
- gata2.S (GATA binding protein 2 S homeolog): implicated via orthology, IEA based on GATA2 (Hsa)
- prl.L (prolactin, gene 1 L homeolog): marker via orthology, IEA based on PRL (Hsa)
- prl.S (prolactin, gene 1 S homeolog): marker via orthology, IEA based on PRL (Hsa)
- igf1.S (insulin like growth factor 1 S homeolog): marker via orthology, IEA based on IGF1 (Hsa)
- chrnb3.S (cholinergic receptor, nicotinic beta 3 S homeolog): implicated via orthology, IEA based on CHRNB3 (Hsa)
- avpr1b.S (arginine vasopressin receptor 1B S homeolog): implicated via orthology, IEA based on AVPR1B (Hsa)
- crhbp.L (corticotropin releasing hormone binding protein L homeolog): implicated via orthology, IEA based on CRHBP (Hsa)
- slc5a7.L (solute carrier family 5 (sodium/choline cotransporter), member 7 L homeolog): implicated via orthology, IEA based on SLC5A7 (Hsa)
- htr3b.L (5-hydroxytryptamine (serotonin) receptor 3B, ionotropic L homeolog): implicated via orthology, IEA based on HTR3B (Hsa)
- nts.L (neurotensin L homeolog): implicated via orthology, IEA based on NTS (Hsa)
- il1b.L (interleukin 1 beta L homeolog): marker via orthology, IEA based on IL1B (Hsa)
- crhbp.S (corticotropin releasing hormone binding protein S homeolog): implicated via orthology, IEA based on CRHBP (Hsa)
- drd2.S (dopamine receptor D2 S homeolog): implicated via orthology, IEA based on DRD2 (Hsa)
- bdnf.S (brain-derived neurotrophic factor S homeolog): marker via orthology, IEA based on BDNF (Hsa)
- ren.S (renin S homeolog): marker via orthology, IEA based on REN (Hsa)
- gpx1.S (glutathione peroxidase 1 S homeolog): implicated via orthology, IEA based on GPX1 (Hsa)
- mapk1.S (mitogen-activated protein kinase 1 S homeolog): marker via orthology, IEA based on MAPK1 (Hsa)
- nppc.L (natriuretic peptide C L homeolog): implicated via orthology, IEA based on NPPC (Hsa)
- gdnf.L (glial cell derived neurotrophic factor L homeolog): implicated via orthology, IEA based on GDNF (Hsa)
- gnb3.S (guanine nucleotide binding protein (G protein), beta polypeptide 3 S homeolog): implicated via orthology, IEA based on GNB3 (Hsa)
- gabra5.L (gamma-aminobutyric acid (GABA) A receptor, alpha 5 L homeolog): implicated via orthology, IEA based on GABRA5 (Hsa)
- npy.S (neuropeptide Y S homeolog): implicated via orthology, IEA based on NPY (Hsa)
- crp.L (C-reactive protein, pentraxin-related L homeolog): marker via orthology, IEA based on CRP (Hsa)
- fosb.S (FBJ murine osteosarcoma viral oncogene homolog B S homeolog): marker via orthology, IEA based on FOSB (Hsa)
- oprk1.S (opioid receptor kappa 1 S homeolog): implicated via orthology, IEA based on OPRK1 (Hsa)
- crp.2.S (C-reactive protein, pentraxin-related, gene 2 S homeolog): marker via orthology, IEA based on CRP (Hsa)
- bdnf.L (brain-derived neurotrophic factor L homeolog): marker via orthology, IEA based on BDNF (Hsa)
- slc6a4.L (solute carrier family 6 (neurotransmitter transporter), member 4 L homeolog): implicated via orthology, IEA based on SLC6A4 (Hsa)
- panx1.L (pannexin 1 L homeolog): implicated via orthology, IEA based on PANX1 (Hsa)
- cat.L (catalase, gene 1 L homeolog): marker via orthology, IEA based on CAT (Hsa)
- stk33.L (serine/threonine kinase 33 L homeolog): implicated via orthology, IEA based on STK33 (Hsa)
- fosb.L (FBJ murine osteosarcoma viral oncogene homolog B L homeolog): marker via orthology, IEA based on FOSB (Hsa)
- cat.2.L (catalase, gene 2 L homeolog): marker via orthology, IEA based on CAT (Hsa)
- gata1.L (GATA binding protein 1 L homeolog): implicated via orthology, IEA based on GATA1 (Hsa)
- prl.2.L (prolactin, gene 2 L homeolog): marker via orthology, IEA based on PRL (Hsa)
- npy.L (neuropeptide Y L homeolog): implicated via orthology, IEA based on NPY (Hsa)
- gata2.L (GATA binding protein 2 L homeolog): implicated via orthology, IEA based on GATA2 (Hsa)
- becn1.L (beclin 1, autophagy related L homeolog): marker via orthology, IEA based on BECN1 (Hsa)
- nts.S (neurotensin S homeolog): implicated via orthology, IEA based on NTS (Hsa)
- mapk1.L (mitogen-activated protein kinase 1 L homeolog): marker via orthology, IEA based on MAPK1 (Hsa)
- gabra5.S (gamma-aminobutyric acid (GABA) A receptor, alpha 5 S homeolog): implicated via orthology, IEA based on GABRA5 (Hsa)
- gdnf.S (glial cell derived neurotrophic factor S homeolog): implicated via orthology, IEA based on GDNF (Hsa)
- prl.2.S (prolactin, gene 2 S homeolog): marker via orthology, IEA based on PRL (Hsa)
- gabrb1.S (gamma-aminobutyric acid (GABA) A receptor, beta 1 S homeolog): implicated via orthology, IEA based on GABRB1 (Hsa)
- htr1a.S (5-hydroxytryptamine (serotonin) receptor 1A, G protein-coupled S homeolog): implicated via orthology, IEA based on HTR1A (Hsa)
- ngfr.S (nerve growth factor receptor S homeolog): implicated via orthology, IEA based on NGFR (Hsa)
- gpx1.L (glutathione peroxidase 1 L homeolog): implicated via orthology, IEA based on GPX1 (Hsa)
- snca.L (synuclein alpha L homeolog): marker via orthology, IEA based on SNCA (Hsa)
- snca.S (synuclein alpha S homeolog): marker via orthology, IEA based on SNCA (Hsa)
- oxtr.L (oxytocin receptor L homeolog): implicated via orthology, IEA based on OXTR (Hsa)
- gata1.S (GATA binding protein 1 S homeolog): implicated via orthology, IEA based on GATA1 (Hsa)
- cat.3.S (catalase, gene 3 S homeolog): marker via orthology, IEA based on CAT (Hsa)
- ngfr.L (nerve growth factor receptor L homeolog): implicated via orthology, IEA based on NGFR (Hsa)
- oprm1.L (opioid receptor, mu 1 L homeolog): implicated via orthology, IEA based on OPRM1 (Hsa)
- xirp2.S (xin actin binding repeat containing 2 S homeolog): implicated via orthology, IEA based on XIRP2 (Hsa)
- htr1a.L (5-hydroxytryptamine (serotonin) receptor 1A, G protein-coupled L homeolog): implicated via orthology, IEA based on HTR1A (Hsa)
- slc5a7.S (solute carrier family 5 (sodium/choline cotransporter), member 7 S homeolog): implicated via orthology, IEA based on SLC5A7 (Hsa)
- slc6a4l.L (solute carrier family 6 (neurotransmitter transporter), member 4 like L homeolog): implicated via orthology, IEA based on SLC6A4 (Hsa)
- crp.2.L (C-reactive protein, pentraxin-related, gene 2 L homeolog): marker via orthology, IEA based on CRP (Hsa)
- oxtr.S (oxytocin receptor S homeolog): implicated via orthology, IEA based on OXTR (Hsa)
- il6.S (interleukin 6 S homeolog): marker via orthology, IEA based on IL6 (Hsa)
- oprm1.S (opioid receptor, mu 1 S homeolog): implicated via orthology, IEA based on OPRM1 (Hsa)
- oprk1.L (opioid receptor kappa 1 L homeolog): implicated via orthology, IEA based on OPRK1 (Hsa)
- gnb3.L (guanine nucleotide binding protein (G protein), beta polypeptide 3 L homeolog): implicated via orthology, IEA based on GNB3 (Hsa)
- slc6a4l.S (solute carrier family 6 (neurotransmitter transporter), member 4 like S homeolog): implicated via orthology, IEA based on SLC6A4 (Hsa)
- slc6a4.S (solute carrier family 6 (neurotransmitter transporter), member 4 S homeolog): implicated via orthology, IEA based on SLC6A4 (Hsa)
- drd2.L (dopamine receptor D2 L homeolog): implicated via orthology, IEA based on DRD2 (Hsa)
- cat.2.S (catalase, gene 2 S homeolog): marker via orthology, IEA based on CAT (Hsa)
- nppc.S (natriuretic peptide C S homeolog): implicated via orthology, IEA based on NPPC (Hsa)
- xirp2.L (xin actin binding repeat containing 2 L homeolog): implicated via orthology, IEA based on XIRP2 (Hsa)
- tph1.L (tryptophan hydroxylase 1 L homeolog): implicated via orthology, IEA based on TPH1 (Hsa)

Further genes annotated to more specific terms (59):
- psme1.S (proteasome activator subunit 1 S homeolog)
- dgka.S (diacylglycerol kinase alpha S homeolog)
- tent5a.S (terminal nucleotidyltransferase 5A S homeolog)
- atosb.S (atos homolog B S homeolog)
- tent5a.L (terminal nucleotidyltransferase 5A L homeolog)
- nr3c1.S (nuclear receptor subfamily 3 group C member 1 S homeolog)
- syn1.S (synapsin I S homeolog)
- cadm1.S (cell adhesion molecule 1 S homeolog)
- chrm2.L (cholinergic receptor, muscarinic 2 L homeolog)
- hspa1l.S (heat shock protein family A (Hsp70) member 1 like S homeolog)
- il10.S (interleukin 10 S homeolog)
- nr3c1.L (nuclear receptor subfamily 3 group C member 1 L homeolog)
- npy2rl.S (neuropeptide Y receptor Y2 like S homeolog)
- psme1.L (proteasome activator subunit 1 L homeolog)
- tlr7.L (toll like receptor 7 L homeolog)
- dusp1.L (dual specificity phosphatase 1 L homeolog)
- dusp1.S (dual specificity phosphatase 1 S homeolog)
- dgka.L (diacylglycerol kinase alpha L homeolog)
- tph2.L (tryptophan hydroxylase 2 L homeolog)
- adcy7.L (adenylate cyclase 7 L homeolog)
- htr2a.S (5-hydroxytryptamine (serotonin) receptor 2A, G protein-coupled S homeolog)
- cadm1.L (cell adhesion molecule 1 L homeolog)
- tph2.S (tryptophan hydroxylase 2 S homeolog)
- arrb1.L (arrestin beta 1 L homeolog)
- raph1.L (Ras association (RalGDS/AF-6) and pleckstrin homology domains 1 L homeolog)
- hspa1a.L (heat shock protein family A (Hsp70) member 1A L homeolog)
- chrm2.S (cholinergic receptor, muscarinic 2 S homeolog)
- il10.L (interleukin 10 L homeolog)
- cntnap2.L (contactin associated protein 2 L homeolog)
- htr2a.L (5-hydroxytryptamine (serotonin) receptor 2A, G protein-coupled L homeolog)
- cyp2d6.S (ytochrome P450 family 2 subfamily D member 6 S homeolog)
- htr1b.L (5-hydroxytryptamine (serotonin) receptor 1B, G protein-coupled L homeolog)
- htr1b.S (5-hydroxytryptamine (serotonin) receptor 1B, G protein-coupled S homeolog)
- mc1r.S (melanocortin 1 receptor S homeolog)
- foxp2.L (forkhead box P2 L homeolog)
- eif4b.L (eukaryotic translation initiation factor 4B L homeolog)
- atosb.L (fatos homolog B L homeolog)
- calm2.S (calmodulin 2 (phosphorylase kinase, delta) homeolog S)
- hspa1a.S (heat shock protein family A (Hsp70) member 1A S homeolog)
- npy2r.S (neuropeptide Y receptor Y2 S homeolog)
- pten.L (phosphatase and tensin homolog L homeolog)
- pten.S (phosphatase and tensin homolog S homeolog)
- syn1.L (synapsin I L homeolog)
- arrb1.S (arrestin beta 1 S homeolog)
- raph1.S (Ras association (RalGDS/AF-6) and pleckstrin homology domains 1 S homeolog)
- pawr.S (PRKC, apoptosis, WT1, regulator S homeolog)
- marcks.S (myristoylated alanine-rich protein kinase C substrate S homeolog)
- ntrk2.S (neurotrophic receptor tyrosine kinase 2 S homeolog)
- eif4b.S (eukaryotic translation initiation factor 4B S homeolog)
- cntnap2.S (contactin associated protein 2 S homeolog)
- med12.L (mediator complex subunit 12 L homeolog)
- marcks.L (myristoylated alanine-rich protein kinase C substrate L homeolog)
- mc1r.L (melanocortin 1 receptor L homeolog)
- pawr.L (PRKC, apoptosis, WT1, regulator L homeolog)
- ntrk2.L (neurotrophic receptor tyrosine kinase 2 L homeolog)
- ctnnd2.L (catenin delta 2 L homeolog)
- foxp2.S (forkhead box P2 S homeolog)
- calm2.L (calmodulin 2 (phosphorylase kinase, delta) homeolog L)
- npy2r.L (neuropeptide Y receptor Y2 L homeolog)
